Gene set: Juvenile dermatomyositis
Species: Homo sapiens
Database: Enrichr library Rare Diseases AutoRIF ARCHS4 Predictions
Set type: genes associated with a disease
Resource: https://amp.pharm.mssm.edu/geneshot/

Genes (200):
CD68, OAS2, NIPAL4, LITAF, GRN, IRF9, ICAM1, FLVCR2, MX2, SLAMF7, SLAMF1, PFKFB3, RNF19B, RHOG, IL15RA, SIGLEC9, PTPN6, NCF1C, HCK, MOB3C, PIK3AP1, CMPK2, EMILIN2, MSC, CD86,
CCL3L3, CH507-9B2.1, EPSTI1, SQOR, FCGR2B, DHX58, MX1, HLA-E, GBP4, OAS1, EHD1, NPL, UNC93B1, RASSF5, SBNO2, ADPRH, IL4R, C1QC, CCRL2, CYTH4, SPHK1, HLA-A, AMPD3, IFI30, FCGRT,
TYROBP, NCF1, LILRB3, PARP10, STX11, CD40, OSCAR, LAPTM5, OASL, TNFRSF1B, VAV1, NFKB2, IFI35, HELZ2, CTSH, NFKBIE, ADORA2A, CYTH1, LAP3, DRAM1, SPI1, ARID5A, GBP2, CCR5, PLAUR,
TRIM25, MGAT1, SOD2, PILRA, CSK, NLRC5, PLEKHO2, DUSP2, NFKB1, GRAMD1A, PSAP, PLEKHO1, CD53, CD80, DOCK2, C1QA, RUNX3, MYO9B, RFTN1, IFIH1, ACOD1, IL10RA, SRC, C3AR1, ADA2,
TCIRG1, HLA-DRB1, TLR2, MMP19, TRIM22, PTPN1, PML, CD48, NOD2, MAN2B1, LACTB, ISG20, LILRB2, NCF2, LSP1, NCKAP1L, ARAP1, SLC2A6, LYN, LCP2, ZNFX1, PIM3, ACSL1, TICAM1, TFEB,
SLC15A3, PARP14, CYBA, GMIP, RAB7B, DUSP5, LILRB1, CD4, OGFR, STAT6, GBP1, GPR132, APOL6, IL10, MYO1G, LILRB5, IFIT2, CCR1, CTSZ, NINJ1, TOM1, SHFL, HLA-B, TNFAIP2, HLA-DPB1,
BCL3, NEURL3, IFIT3, DTX3L, RAPGEF1, HLA-DMB, GPR84, SOCS3, TYMP, SIGLEC1, HCLS1, SOCS1, MAPKAPK2, TNIP1, APOL3, STAT5A, IFNGR2, RELB, IRF1, THEMIS2, IL27, FTL, TNFRSF14, OAS3, LGALS9,
ZC3H12A, IRF5, PARP12, ELF4, ELL, PPP1R18, ATF5, CXCL11, TNF, TAP1, SLC43A2, RSAD2, TSPAN33, PRKCD, TNFAIP8, FCER1G, LILRB4, IL1RN, CD274, TNFSF9, TRAF1, PIK3R5, LCP1, LILRA3, IRF7
